Gene set: PMC6021240-oncotarget-09-27605-s009.xlsx-Sheet1-BAZ2A BAZ2A
Species: Homo sapiens
Database: Enrichr library Rummagene transcription factors
Study: PMC6021240
Set type: gene sets mined from supplementary tables of open-access papers
Resource: https://rummagene.com/

Genes (39):
- PSME3 (proteasome activator subunit 3)
- KCNN4 (potassium calcium-activated channel subfamily N member 4)
- PDLIM5 (PDZ and LIM domain 5)
- FLT4 (fms related receptor tyrosine kinase 4)
- MAP2K4 (mitogen-activated protein kinase kinase 4)
- JAK2 (Janus kinase 2)
- USP1 (ubiquitin specific peptidase 1)
- EPB41 (erythrocyte membrane protein band 4.1)
- GNAI1 (G protein subunit alpha i1)
- WWP1 (WW domain containing E3 ubiquitin protein ligase 1)
- BGN (biglycan)
- CCS (copper chaperone for superoxide dismutase)
- RRAS2 (RAS related 2)
- NUDT11 (nudix hydrolase 11)
- PHKG1 (phosphorylase kinase catalytic subunit gamma 1)
- SRGAP2 (SLIT-ROBO Rho GTPase activating protein 2)
- ENO3 (enolase 3)
- IGF1 (insulin like growth factor 1)
- CALU (calumenin)
- PLA2G4A (phospholipase A2 group IVA)
- AIFM1 (apoptosis inducing factor mitochondria associated 1)
- TNFSF11 (TNF superfamily member 11)
- SDC2 (syndecan 2)
- ZBTB10 (zinc finger and BTB domain containing 10)
- HEXA (hexosaminidase subunit alpha)
- ATP13A3 (ATPase 13A3)
- ASNS (asparagine synthetase (glutamine-hydrolyzing))
- CASP6 (caspase 6)
- PLCB1 (phospholipase C beta 1)
- LCK (LCK proto-oncogene, Src family tyrosine kinase)
- PSMB10 (proteasome 20S subunit beta 10)
- YWHAG (tyrosine 3-monooxygenase/tryptophan 5-monooxygenase activation protein gamma)
- CSTF3 (cleavage stimulation factor subunit 3)
- NUP50 (nucleoporin 50)
- RAD1 (RAD1 checkpoint DNA exonuclease)
- NUDT10 (nudix hydrolase 10)
- TNF (tumor necrosis factor)
- FARP1 (FERM, ARH/RhoGEF and pleckstrin domain protein 1)
- PIK3R5 (phosphoinositide-3-kinase regulatory subunit 5)
